penile disease
Rattus norvegicus, Alliance of Genome Resources disease annotations

Pathological processes involving the PENIS or its component tissues.

Identifier: DOID:1529
Synonyms: penile diseases; penis disease; penis diseases
Parent terms: is a male reproductive system disease
Child terms with annotated genes: hypospadias (26); anogenital venereal wart (34); Peyronie's disease (1); Penile Neoplasms (3); priapism (3)
Evidence codes: IEA electronic annotation

Associated genes (2):
- Birc3 (baculoviral IAP repeat-containing 3): marker via orthology, IEA based on BIRC3 (Hsa)
- Birc2 (baculoviral IAP repeat-containing 2): marker via orthology, IEA based on BIRC2 (Hsa)

Further genes annotated to more specific terms (67):
- Ar (androgen receptor)
- Bcl2 (BCL2, apoptosis regulator)
- Ccl20 (C-C motif chemokine ligand 20)
- Ccnd1 (cyclin D1)
- Ctla4 (cytotoxic T-lymphocyte-associated protein 4)
- Cyp1a1 (cytochrome P450, family 1, subfamily a, polypeptide 1)
- Esr2 (estrogen receptor 2)
- F13a1 (coagulation factor XIII A1 chain)
- Fgf10 (fibroblast growth factor 10)
- Fgf8 (fibroblast growth factor 8)
- Fgfr2 (fibroblast growth factor receptor 2)
- Fos (Fos proto-oncogene, AP-1 transcription factor subunit)
- Foxp3 (forkhead box P3)
- Gli3 (GLI family zinc finger 3)
- Gstm1 (glutathione S-transferase mu 1)
- Gstm2 (glutathione S-transferase mu 2)
- Gstt1 (glutathione S-transferase theta 1)
- Hdac2 (histone deacetylase 2)
- Hoxa13 (homeo box A13)
- Hoxd13 (homeo box D13)
- Hsd3b2 (hydroxy-delta-5-steroid dehydrogenase, 3 beta- and steroid delta-isomerase 2)
- Hsd3b3 (hydroxy-delta-5-steroid dehydrogenase, 3 beta- and steroid delta-isomerase 3)
- Hsd3b5 (hydroxy-delta-5-steroid dehydrogenase, 3 beta- and steroid delta-isomerase 5)
- Hsd3b5-ps1 (hydroxy-delta-5-steroid dehydrogenase, 3 beta- and steroid delta-isomerase 5, pseudogene 1)
- Ifna12l (interferon alpha 12 like)
- Ifna4 (interferon, alpha 4)
- Ifna4l1 (interferon, alpha 4 like 1)
- Ifna5 (interferon, alpha 5)
- Il10 (interleukin 10)
- Il12b (interleukin 12B)
- Il2 (interleukin 2)
- Il21 (interleukin 21)
- Il4 (interleukin 4)
- Il6 (interleukin 6)
- Kctd1 (potassium channel tetramerization domain containing 1)
- Klrk1 (killer cell lectin like receptor K1)
- LOC120103158 (interferon alpha-12-like)
- LOC120103159 (interferon alpha-12-like)
- LOC120103160 (interferon alpha-12-like)
- LOC120103161 (interferon alpha-12-like)
- LOC120103162 (interferon alpha-1-like)
- Mdm2 (MDM2 proto-oncogene)
- Mid1 (midline 1)
- Mir200c (microRNA 200c)
- Myd88 (MYD88, innate immune signal transduction adaptor)
- Ncr1 (natural cytotoxicity triggering receptor 1)
- Pdcd1 (programmed cell death 1)
- Ppbp (pro-platelet basic protein)
- Ptges (prostaglandin E synthase)
- Ptpn11 (protein tyrosine phosphatase, non-receptor type 11)
- Ptpn6 (protein tyrosine phosphatase, non-receptor type 6)
- Serpinf1 (serpin family F member 1)
- Smad3 (SMAD family member 3)
- Srd5a2 (steroid 5 alpha-reductase 2)
- Tgfb1 (transforming growth factor, beta 1)
- Tlr2 (toll-like receptor 2)
- Tlr3 (toll-like receptor 3)
- Tlr4 (toll-like receptor 4)
- Tlr7 (toll-like receptor 7)
- Tlr8 (toll-like receptor 8)
- Tlr9 (toll-like receptor 9)
- Tnf (tumor necrosis factor)
- Tnfrsf18 (TNF receptor superfamily member 18)
- Top2a (DNA topoisomerase II alpha)
- Trim67 (tripartite motif-containing 67)
- Trim9 (tripartite motif-containing 9)
- Zeb1 (zinc finger E-box binding homeobox 1)
